Organism: Danio rerio
Source: ZFIN single-gene phenotypes, by affected structure or process
Aspect: biological process

Genes whose perturbation gives this phenotype (1):
- mef2ca (myocyte enhancer factor 2ca): (increased occurrence) mef2ca<b1086/b1086>; b1212Tg; pd52Tg ZDB-PUB-161030-16; (increased occurrence) mef2ca<b1086/b1086>; b1212Tg ZDB-PUB-161030-16

Phenotype: ligamentous ossification
Ossification wherein bone tissue forms within ligamentous tissue.
Identifier: GO:0036076
Parent terms: is a ossification
